multiple endocrine neoplasia type 1
Mus musculus, Alliance of Genome Resources disease annotations

A multiple endocrine neoplasia that has material basis in a mutation in the MEN1 tumor suppressor gene and is characterized by over active endocrine glands frequently involving tumors of the parathyroid glands, the pituitary gland, and the pancreas.

Identifier: DOID:10017
Synonyms: MEA 1; MEA I; MEN 1; MEN1; MEN1-RELATED CONDITION; MEN I
Parent terms: is a autosomal dominant disease; is a multiple endocrine neoplasia
Evidence codes: IEA electronic annotation; TAS traceable author statement

Associated genes (2):
- Fgf2 (fibroblast growth factor 2): marker via orthology, IEA based on FGF2 (Hsa)
- Men1 (multiple endocrine neoplasia 1): implicated, TAS (Men1<tm1Zqw>) PMID:12819299; TAS (Men1<tm1Gfk>) PMID:15060136; TAS (Men1<tm1Rvt>) PMID:19620250; 4 more | implicated via orthology, IEA based on MEN1 (Hsa), Men1 (Rno), Mnn1 (Dme), men1 (Dre)
